Organism: Canis lupus familiaris
Source: Gene Ontology annotations
Aspect: cellular component
Evidence codes: IBA biological aspect of ancestor; IEA electronic annotation

Genes annotated directly (7):
- INSYN1 (inhibitory synaptic factor 1): is active in, IEA
- DLGAP4 (DLG associated protein 4): is active in, IBA; IEA | located in, IEA
- DLGAP1 (DLG associated protein 1): is active in, IBA | located in, IEA
- LHFPL4 (LHFPL tetraspan subfamily member 4): is active in, IEA
- DLGAP2 (DLG associated protein 2): is active in, IBA | located in, IEA
- DLGAP3 (DLG associated protein 3): is active in, IBA; IEA | located in, IEA
- GPHN (gephyrin): located in, IEA

Further genes annotated to more specific terms (229):
A0A8I3MU88, ABHD17A, ABHD17B, ABHD17C, ABLIM1, ADAM10, ADAM22, ADCY8, ADD1, ADD2, ADD3, ADGRA1, ADGRB1, ADGRB3, AKAP5, ALS2, ARHGAP33, ARHGAP44, ARHGEF2, ARHGEF9, ATP2B2, ATP7A, BCR, BMPR2, BNIP3,
BSN, CACNA1C, CACNG2, CACNG3, CACNG4, CACNG5, CACNG7, CACNG8, CAMK1, CAMK2A, CAMK2B, CAMK2D, CAMK2G, CAP2, CASP3, CDH2, CHRNA10, CHRNA7, CHRNB1, CHRNB2, CHRNB4, CHRND, CHRNG, CLSTN2, CLSTN3,
CNKSR2, CRHR1, CSMD2, CTNNA2, CTNNB1, CTNND2, DAGLA, DBNL, DCC, DGCR8, DISC1, DLG1, DLG2, DLG3, DLG4, DLG5, DMTN, DNAJC6, DPYSL2, DROSHA, DTNBP1, DVL1, EEF2K, EGLN1, EIF3A,
ELFN1, ELFN2, EPS8, ERBB4, ERBIN, FBXO45, FGF22, GABRA2, GABRA3, GABRB2, GAP43, GLRA1, GLRA2, GLRA3, GLRA4, GLRB, GNG3, GOPC, GPER1, GPR158, GRIA1, GRIA3, GRID1, GRID2, GRID2IP,
GRIK2, GRIK3, GRIK5, GRIN1, GRIN2A, GRIN2B, GRIN2C, GRIN2D, GRIN3A, GRIN3B, GRM1, GRM5, GSG1L, GSK3B, HOMER1, HOMER2, HOMER3, IGSF21, IGSF9B, INPP4A, INSYN2A, IQSEC2, IQSEC3, KALRN, KLHL17,
LIN7A, LIN7B, LIN7C, LINGO3, LOC483087, LRFN1, LRFN2, LRFN4, LRFN5, LRRC1, LRRC4, LRRC4B, LRRC4C, LRRC7, LRRTM2, MAP1B, MAP2, MAPK8IP2, MAPKAPK2, MAPKAPK3, MAPKAPK5, MIB1, MPDZ, NCS1, NECTIN3,
NETO1, NETO2, NEURL1, NGFR, NLGN1, NLGN2, NOS1, NOTCH1, NPTN, NTRK2, OPCML, PAK6, PALM, PDPK1, PICK1, PKP4, PLEKHA5, PLPPR4, PPP1CA, PPP1R9A, PPP1R9B, PRICKLE1, PRKCG, PRKN, PRR7,
PSD, PTEN, PTK2B, PTPRO, PTPRS, QTRT1, RAPSN, RGS14, RGS7BP, RNF112, RPL14, RPS13, RPS25, RPS27, RPS3, RTN1, RTN2, RTN3, RTN4, SAMD14, SCRIB, SEMA4B, SEMA4C, SEMA4F, SH2D5,
SHANK1, SHANK2, SHANK3, SHISA6, SHISA7, SHISA8, SHISA9, SIGMAR1, SLC12A5, SLC8A3, SLITRK1, SLITRK3, SORCS2, SORCS3, SRCIN1, SRGAP2, SYN1, SYN2, SYN3, SYNDIG1, SYNGAP1, SYT11, TANC1, TAX1BP3, TMEM108,
TSC2, UBE3B, USP50, USP8

GO term: postsynaptic specialization
A network of proteins within and adjacent to the postsynaptic membrane. Its major components include neurotransmitter receptors and the proteins that spatially and functionally organize them such as anchoring and scaffolding molecules, signaling enzymes and cytoskeletal components.
Identifier: GO:0099572
Parent terms: is a organelle; part of postsynapse
Child terms with annotated genes: postsynaptic density (211); postsynaptic specialization, intracellular component (7); postsynaptic specialization membrane (97)
